Organism: Xenopus laevis
Source: Gene Ontology annotations
Aspect: biological process
Evidence codes: IMP mutant phenotype

Genes annotated directly (1):
- grem1.L (gremlin 1, DAN family BMP antagonist L homeolog): acts upstream of or within, IMP PMID:9660951

GO term: somite rostral/caudal axis specification
The establishment, maintenance and elaboration of the rostro-caudal axis of a somite, prior to the morphological formation of a somite boundary.
Identifier: GO:0032525
Synonyms: somite rostrocaudal axis specification
Parent terms: is a embryonic axis specification; is a anterior/posterior axis specification; part of somitogenesis
